bacterial gastritis
Xenopus laevis, Alliance of Genome Resources disease annotations

A gastritis that involves inflammation of the stomach lining caused by bacteria. The disease has symptom abdominal pain, has symptom indigestion, has symptom ulcer formation, has symptom abdominal bloating, has symptom nausea and has symptom vomiting.

Identifier: DOID:4033
Parent terms: is a bacterial infectious disease; is a gastritis
Evidence codes: IEA electronic annotation

Associated genes (4):
- cxcl8a.L (C-X-C motif chemokine ligand 8a gene 1 L homeolog): implicated via orthology, IEA based on CXCL8 (Hsa)
- cxcl8a.S (C-X-C motif chemokine ligand 8a gene 1 S homeolog): implicated via orthology, IEA based on CXCL8 (Hsa)
- jak2.L (Janus kinase 2 (a protein tyrosine kinase) L homeolog): marker via orthology, IEA based on JAK2 (Hsa)
- jak2.S (Janus kinase 2 (a protein tyrosine kinase) S homeolog): marker via orthology, IEA based on JAK2 (Hsa)
